GO term: negative regulation of RIG-I signaling pathway
Species: Gallus gallus
Database: Gene Ontology annotations
Description: Any process that stops, prevents, or reduces the frequency, rate or extent of the RIG-I signaling pathway.
Identifier: GO:0039536
Synonyms: negative regulation of DDX58 signaling pathway; negative regulation of retinoic acid inducible gene I signaling pathway; negative regulation of RIG-I signalling pathway
Parent terms: is a negative regulation of cytoplasmic pattern recognition receptor signaling pathway; is a regulation of RIG-I signaling pathway
Regulates: negatively regulates RIG-I signaling pathway
Aspect: biological process
Evidence codes: IBA biological aspect of ancestor; IEA electronic annotation

Genes annotated directly (5):
- C1QBP (complement C1q binding protein): involved in, IEA
- DHX58 (DExH-box helicase 58): involved in, IBA; IEA
- GPATCH3 (G-patch domain containing 3): involved in, IEA; IBA
- NLRX1 (NLR family member X1): involved in, IBA
- UFD1 (ubiquitin recognition factor in ER associated degradation 1): involved in, IEA
